TG(16:0/24:1(15Z)/22:6(4Z,7Z,10Z,13Z,16Z,19Z))
Homo sapiens, Harmonizome dataset HMDB Metabolites of Enzymes

Link: http://www.hmdb.ca/metabolites/HMDB44247
Set type: metabolite
Association: protein-metabolite associations by manual literature curation
Measurement: association by literature curation

Genes (34):
APOE DGAT1 LIPF MOGAT2 CPT1A DGAT2 MOGAT3 APOB PNLIPRP2 MTTP LIPG MGLL APOA4 CEL SLC27A1 CD36 APOA5 MOGAT1 PLB1 LPL CPT2 PNLIPRP1 LIPA LIPC APOC3
PNLIP APOA1 CETP CES1 PNPLA3 CPT1B LIPE PNPLA4 P4HB
